bhmt2
Homo sapiens, Harmonizome dataset GeneRIF Biological Term Annotations

betaine--homocysteine S-methyltransferase 2. Homocysteine is a sulfur-containing amino acid that plays a crucial role in methylation reactions. Transfer of the methyl group from betaine to homocysteine creates methionine, which donates the methyl group to methylate DNA, proteins, lipids, and other intracellular metabolites. The protein encoded by this gene is one of two methyl transferases that can catalyze the transfer of the methyl group from betaine to homocysteine. Anomalies in homocysteine metabolism have been implicated in disorders ranging from vascular disease to neural tube birth defects such as spina bifida. Alternatively spliced transcript variants encoding different isoforms have been found for this gene. [provided by RefSeq, May 2010] (NCBI Entrez Gene Database, 23743)

Set type: biological term
Association: gene-biological term associations from literature-supported statements describing functions of genes
Measurement: association by literature curation

Genes (2):
- BHMT2 (betaine--homocysteine S-methyltransferase 2)
- BHMT (betaine--homocysteine S-methyltransferase)
